Organism: Mus musculus
Source: Alliance of Genome Resources curated wild-type expression
Aspect: anatomical structure

Genes expressed here (2):
- Col2a1 (collagen, type II, alpha 1): (TS22, RNA in situ) PMID:32319178
- Sox9 (SRY (sex determining region Y)-box 9): (TS22, RNA in situ) PMID:32319178

Structure: incus cartilage condensation
Identifier: EMAPA:18228
Parent terms: is a ossicle cartilage condensation
